Organism: Homo sapiens
Source: ChEA3 tissue library, urinary
Content: genes co-expressed with the factor in samples of this tissue

Co-expressed genes (300):
RSPH6A DMBX1 TMEM105 RCC2P7 ELK2AP ETF1P1 TSSK1A CTD-2547L16.3 ICAM4 CICP9 H2AC3P RP11-254A17.1 RPSAP46 RP11-454K7.2 RPS26P28 CICP5 TUBB8P4 GAPDHP2 RP11-12D5.5 EEF1GP5 RP11-335F8.2 RPSAP4 TBPL2 RPL27AP5 NOXO1
FKRP RP11-627K11.1 AC003002.4 CTD-2571E19.3 RP11-125H8.1 PDCD6IPP2 PBX2P1 RP11-2C24.5 CCDC166 RP11-567M21.3 LHFPL4 PRELID3BP6 AC103564.6 ADAM29 NUDT19 RPSAP2 ABHD17AP5 FSCN1P1 RP3-347M6.2 RP11-533K11.1 BAK1P2 PHB1P3 P2RY11 RP11-90H3.1 PGAM1P12
RP11-206P5.2 RP11-476M19.1 CYCSP12 HERC2P10 RPS2P6 LA16C-431H6.6 RP11-778D9.4 RPS2P48 CTD-2375G15.1 RP11-545M17.3 NOC2LP2 CACNA1A CYP3A43 NPM1P14 RP3-337H4.6 TUBB8P8 CICP26 WBP1LP6 YTHDF2P1 PHB1P11 FEM1AP2 TUBBP10 PIGCP2 HMGB2P1 TUBBP1
RP11-621H8.2 RP11-14K2.1 RP11-289I10.2 YAP1P1 FMR1 PPP1R26P1 MAP2K1P1 NF1P5 UPF3AP1 MED15P9 XRCC6P5 KB-1517D11.2 ABHD17AP3 MSS51 PAICSP6 AC003006.7 FOXK1 MNX1 INSM1 ASB6 FCGR2A EEF1A1P8 CHCHD2P11 HNRNPA1P2 RP3-425P12.4
RP1-232L24.4 RP11-863N1.4 KIF26A TP53TG5 MTCO1P55 PIP5KL1 FUT1 FKBP4P6 NXT1P1 PROSER3 AK4P5 SLC25A1P3 POU5F1P2 AP000354.2 GNG13 AC012354.8 ACTBP8 CICP20 RPS7P1 EEF1A1P2 CSNK1G2P1 CKS1BP6 RPL7P54 ABCD1P3 OR1AB1P
RP11-528A10.1 CDC20P1 RP11-473P24.2 FKBP4P7 RP11-849F2.7 MYCLP2 BARHL1 IBA57 RBM17P1 RP11-578F21.10 AP002414.1 SOCS7 ACTMAP ELMO2P1 METTL8P1 AC136289.1 RP1-152L7.8 ABC7-42404400C24.1 RPL3P11 RP11-60C6.3 CICP17 RP11-889L3.1 AC074019.2 LRFN3 RP13-198D9.4
SLX9P3 DUX4L21 BCLAF1P2 PTCD1 RP11-561B11.1 NBPF17P SMIM45 CTD-3233P19.7 HINT3 ZNF646P1 CA15P1 FEN1P1 OR8S1 PIN1P1 AP001331.1 RP11-395C17.1 PROB1 AL353898.1 RP11-566K19.8 TASL MRPS16P2 RP11-1094M14.8 RP11-439L8.2 POMK FNDC8
LMTK2 NBPF25P AC093698.1 BTF3P4 GRPEL2P3 RPS24P13 NUS1P3 EIF4A1P7 HNRNPCP6 IRGQ E2F2 MS4A4E OR7E33P KCNJ14 KMT2B AC002069.5 AC037459.4 ZNF716 C19orf47 GBP1P1 RPL5P1 MAPK6P4 GJD2 RP11-346J10.3 RP11-483K5.2
CICP18 SETP14 PKNOX2 TCAF1P1 MDS2 RPAP1 PUS1 CNN2P12 AJM1 PKD1P6 OTP CTD-3148I10.9 PROP1 TNRC18P3 RPL4P5 RP11-108F13.2 RP11-261C10.8 FAM90A14 TMEM217 GJC2 KCTD15 RP11-278L15.6 ADIPOR1P2 MAP1S IMPDH1P4
AOC2 CTB-33G10.1 URB2 GAPDHP20 NTF6A GGN PPP1R11P1 TTLL10 RP11-134K1.2 CICP13 MBD3 MAPK8IP2 PBOV1 ARSK HSPE1P10 EMC3 RP11-667M19.5 SPACA9 SLC2A3P1 OR7E87P RPS6P22 AC083899.1 SPHAR ZBTB12BP RP11-548K12.10
RPS2P45 RPS12P28 PPP6R2P1 BICC1 RP4-777G9.1 ZNF687 PHB1P18 CCNL1 RP5-1107A17.2 RP1-169I5.4 ZNF703 GDF1 TSPAN10 RPSAP60 CTB-70D19.1 RP5-859M6.1 ESRRAP1 CTBP2P1 RPL32P31 SAMD4B KRT18P37 LRRC37A9P GTPBP3 COG8 FCRL2
IFT81 PKN1 RP11-435F17.1 RPS20P22 ZNF598 FASTK RP11-662I13.1 FEM1AP4 HNRNPA1P26 KRT18P18 C19orf44 RP11-813P10.2 RPL3P8 FBXL18 OR7E10P RP11-710M11.1 HNRNPCL2 HRK AHCYP4 TNFRSF9 CCDC120 VRK3 POLR3GP2 AC079250.1 RPS18P13

Transcription factor: FOXR1 (forkhead box R1)
